# ERK7/MAPK15

Organism: Homo sapiens
Source: PTMsigDB
Category: kinase substrate sites curated by PhosphoSitePlus

Substrates and sites (3):
- JUN (Jun proto-oncogene, AP-1 transcription factor subunit): S73; S63
- NFKBIA (NFKB inhibitor alpha): S32; S36
- MAPK15 (mitogen-activated protein kinase 15): T381; Y177; S192; S331; S362; S379; T175; T352
